Organism: Homo sapiens
Source: miEAA, miRTarBase mature

microRNAs (8):
hsa-miR-23b-5p, hsa-miR-149-5p, hsa-miR-25-3p, hsa-miR-484, hsa-miR-423-3p, hsa-miR-193b-3p, hsa-miR-92a-3p, hsa-miR-16-5p

microRNA set: EIF4B
